Organism: Homo sapiens
Source: miEAA, NPInter mature

microRNAs (9):
- hsa-miR-4276
- hsa-miR-769-3p
- hsa-miR-181b-5p
- hsa-miR-326
- hsa-miR-432-3p
- hsa-miR-330-3p
- hsa-miR-181d-5p
- hsa-miR-181a-3p
- hsa-miR-518c-3p

microRNA set: ANAPC16
